Organism: Homo sapiens
Source: Enrichr library DSigDB
Set type: genes related to a drug: targets, kinase assay hits, perturbation signatures and literature links
Resource: http://tanlab.ucdenver.edu/DSigDB/DSigDBv1.0/

Genes (15):
- ANXA2 (annexin A2)
- FAS (Fas cell surface death receptor)
- FOLR1 (folate receptor alpha)
- FXYD3 (FXYD domain containing ion transport regulator 3)
- GRK2 (G protein-coupled receptor kinase 2)
- HSPE1 (heat shock protein family E (Hsp10) member 1)
- ITGA4 (integrin subunit alpha 4)
- SAT1 (spermidine/spermine N1-acetyltransferase 1)
- SLC19A1 (solute carrier family 19 member 1)
- SLC46A1 (solute carrier family 46 member 1)
- STAT1 (signal transducer and activator of transcription 1)
- TDP1 (tyrosyl-DNA phosphodiesterase 1)
- TMSB10 (thymosin beta 10)
- TP53 (tumor protein p53)
- TYMS (thymidylate synthetase)

Set: Raltitrexed CTD 00002721
